Gene list: Alcohol consumption
Species: Homo sapiens
Database: Enrichr library DisGeNET
Set type: genes associated with a disease
Resource: https://www.disgenet.org

Genes (38):
- CCDC91 (coiled-coil domain containing 91)
- LMO1 (LIM domain only 1)
- GCKR (glucokinase regulator)
- AUTS2 (activator of transcription and developmental regulator AUTS2)
- ADH1B (alcohol dehydrogenase 1B (class I), beta polypeptide)
- ESRRG (estrogen related receptor gamma)
- CCDC14 (coiled-coil domain containing 14)
- GPR158-AS1 (GPR158 antisense RNA 1)
- PGM1 (phosphoglucomutase 1)
- JPH1 (junctophilin 1)
- TF (transferrin)
- KCNB2 (potassium voltage-gated channel subfamily B member 2)
- CCDC63 (coiled-coil domain containing 63)
- TOGARAM2 (TOG array regulator of axonemal microtubules 2)
- ITIH3 (inter-alpha-trypsin inhibitor heavy chain 3)
- KAT2B (lysine acetyltransferase 2B)
- WFDC1 (WAP four-disulfide core domain 1)
- FLT1 (fms related receptor tyrosine kinase 1)
- ACAD10 (acyl-CoA dehydrogenase family member 10)
- OBI1-AS1 (OBI1 antisense RNA 1)
- EPS8L3 (EPS8 signaling adaptor L3)
- SRPRB (SRP receptor subunit beta)
- HECTD4 (HECT domain E3 ubiquitin protein ligase 4)
- SLIT1 (slit guidance ligand 1)
- RAB6B (RAB6B, member RAS oncogene family)
- TOPBP1 (DNA topoisomerase II binding protein 1)
- PARP2 (poly(ADP-ribose) polymerase 2)
- ALDH2 (aldehyde dehydrogenase 2 family member)
- ADD1 (adducin 1)
- PDE3A (phosphodiesterase 3A)
- KLB (klotho beta)
- LPP (LIM domain containing preferred translocation partner in lipoma)
- NRXN1 (neurexin 1)
- HFE (homeostatic iron regulator)
- NFAT5 (nuclear factor of activated T cells 5)
- SGCD (sarcoglycan delta)
- BRAP (BRCA1 associated protein)
- MYLK (myosin light chain kinase)
